Transcription factor: ZNF778 (zinc finger protein 778)
Species: Homo sapiens
Database: ChEA3 tissue library, brain
Content: genes co-expressed with the factor in samples of this tissue

Co-expressed genes (300):
RP1-305G21.1, GJE1, NKX2-6, LCE1A, IRX1P1, KDM4E, SDR9C7, DEFB121, AC009313.2, ATP5MGP6, OR7E149P, AC092638.2, PTPN2P1, PTP4A1P1, ANAPC10P1, HSD17B1P1, CYB561A3, BOD1L1, OVOL3, NUP160, RP11-753E22.3, RP11-32B5.2, LRRTM4, RP11-532F6.2, FAM117B,
NF1P7, IFNL3P1, RP11-321E8.8, RP3-468K18.6, ZFAT, ZBTB17, TPMTP2, OR7E7P, KDM5B, RP1-180M12.1, WNK3, RARRES1, NBAS, POTEM, ZNF606, RP11-578O24.2, SLC6A21P, CRHR2, GGTLC4P, RP11-27I1.6, AC110299.5, REDIC1, EPX, GGTLC1, ZNF532,
PPIAP14, C5, BNIP3P17, RP11-214K3.5, RP11-407P15.1, CLDN12, KRT28, RDH16, KLF3P1, DPYSL2, RP11-34P1.4, GCNT2, GLG1, GLYATL1P2, GRIP1, NREP, TUBA1A, POTEG, SLC25A46, H1-8, KLF7, CNGB1, TUBB, KLF17P1, TSC1,
CEP192, ITGB8, SCUBE3, HEATR6, FNIP2, RBM6, FER1L5, CTD-2554C21.2, RNF139, LDHAL6CP, GOLGA6C, GALR1, PRKDC, AC129492.1, ZNF445, LCOR, FAM234B, STIL, APELA, RP11-107P7.6, CAPN11, RP11-286N22.8, RP11-453N18.1, NECTIN4, NF1,
TET2, ADAT2, KLF14, ZBTB37, ROBO2, PCDHA4, ASZ1, FNBP1L, MYEF2, MYBPC3, SCN3A, ANKRD44, UGT1A7, CTD-2021A8.3, STPG2, CEP170, CABP4, HNRNPA1P10, RP11-266L9.3, TUBB3, RP1-76C18.1, CASTOR2, KIF21B, CAPS2, NXF1,
SPDYE15, RP11-153M7.3, PPP1R36, F2RL3, TOGARAM2, TMPRSS11GP, ZNF519, GGT1, WFDC11, CATSPERB, HAPSTR1, ZBTB39, TSPAN2, AGAP9, AFTPH, KMT2A, ALMS1, OR7E117P, SMCHD1, PGAP1, TECRL, DUOX2, NYAP2, MYOM3, ZNF611,
SPATA6L, ANKLE1, MYO5BP1, ASXL3, GADL1, HMCN2, LRRC49, C1orf167, GSDMA, RPAP1, PPIP5K2, KMT2C, OR10AE1P, TP53BP1, ZKSCAN1, DZANK1, YTHDF3, RP11-401N16.2, FER, GSG1, ZFP42, RP5-1000K24.2, TCAF2, CLASP1, ZNF812P,
ZNF529, CTCFL, XRCC5, AKR1B15, IL22RA2, RP11-169L17.3, LRP8, RP1-27O5.3, SLC47A2, ZNF292, UNC79, TRAPPC11, IQCF3, PRRG4, WDR48, GIPR, CBFA2T2, SPDYE2, TMEM182, C4BPB, TIGD1, CRMP1, ZNF124, SPDYE12, PRDM14,
SLC44A5, ABCC9, LYARP1, RAB2B, CFHR3, ALPK1, SPDYE21, GLYATL1, ATP10B, CYP4F8, GAPDHP24, RP11-385D13.1, TPTE2P2, RP1-223H12.5, KRR1P1, WI2-89927D4.1, ARHGAP28, EHBP1, AAAS, NUDT16L2P, RP11-393I2.2, HTN3, RP1-288M22.1, LRRC37A17P, ACVR2B,
FHDC1, ADGRD2, ENTPD1, ADGRF1, DNAJB13, EEF1A1P6, RP11-307A17.2, RBM5, RALGAPA2, WSB1, AL023806.1, MATR3, NIBAN3, TNRC6B, CIROZ, RP11-455G16.1, DCC, JARID2, TIMCCP1, ZNF627, ARHGAP15, PINLYP, EYS, TPH2, MAPK8,
BMS1P1, AC010547.9, OGA, RP11-586E1.1, SMIM18, PCDHGA8, DNAJB7, FANCI, KANSL1, CDH26, EFCAB3, ULK4P2, RUNX1T1, RPL7P42, DELEC1, MAP1B, UGT1A1, MRPL35P3, TMEM184A, COX6CP8, GGTLC3, ST8SIA2, EIF4G2, BCAS3, PARP15,
SSH2, ACSM2A, HTRA4, TRAPPC8, SLC30A2, ELAVL4, ATP8B3, MTCO1P56, ARL10, SETDB2, RP11-453E17.3, XPR1, CTC-281F24.3, CTD-2026D20.3, ADRA1A, ROBO1, DCAF7, NCMAP, HDAC9, MTND4LP19, BEND4, NXF2B, KIDINS220, DCAF13P1, SETBP1
